# positive regulation of natural killer cell activation

Organism: Canis lupus familiaris
Source: Gene Ontology annotations
Aspect: biological process
Evidence codes: IEA electronic annotation

Any process that activates or increases the frequency, rate or extent of natural killer cell activation.

Genes annotated directly: involved in, IEA (4):
IL12A, IL12B, RASGRP1, TYROBP

Further genes annotated to more specific terms (2):
- GAS6 (growth arrest specific 6)
- IL23A (interleukin 23 subunit alpha)

Identifier: GO:0032816
Synonyms: positive regulation of NK cell activation; up regulation of natural killer cell activation; up-regulation of natural killer cell activation; upregulation of natural killer cell activation
Parent terms: is a regulation of natural killer cell activation; is a positive regulation of lymphocyte activation
Regulates: positively regulates natural killer cell activation
Child terms with annotated genes: positive regulation of natural killer cell proliferation (2); positive regulation of natural killer cell differentiation (2)
